# ribonucleoside triphosphate catabolic process

Organism: Sus scrofa
Source: Gene Ontology annotations
Aspect: biological process
Evidence codes: IBA biological aspect of ancestor; IEA electronic annotation

The chemical reactions and pathways resulting in the breakdown of a ribonucleoside triphosphate, a compound consisting of a nucleobase linked to a ribose sugar esterified with triphosphate on the sugar.

Genes annotated directly (2):
- ENTPD2 (ectonucleoside triphosphate diphosphohydrolase 2): involved in, IBA; IEA
- ENTPD3 (ectonucleoside triphosphate diphosphohydrolase 3): involved in, IBA; IEA

Genes annotated directly: involved in, IBA (4):
ENTPD1, ENTPD4, ENTPD7, ENTPD8

Identifier: GO:0009203
Synonyms: ribonucleoside triphosphate breakdown; ribonucleoside triphosphate catabolism; ribonucleoside triphosphate degradation
Parent terms: is a nucleoside phosphate catabolic process
Child terms with annotated genes: pyrimidine ribonucleoside triphosphate catabolic process (1)
